Gene group: Tip60/Nua4 histone acetyltransferase complex subunits
Species: Homo sapiens
Database: HGNC gene groups
Description: References: PMID:15196461.
Identifier: HGNC group 1634
Parent terms: subgroup of ATP-dependent chromatin remodeling complexes

Members (18):
EPC2, RUVBL2, ACTL6A, JAZF1, BRD8, ING3, MRGBP, VPS72, DMAP1, YEATS4, MBTD1, EPC1, MORF4L1, KAT5, RUVBL1, MEAF6, EP400, TRRAP
